resistance to chemicals: decreased (linolenic acid)
Saccharomyces cerevisiae S288C, Saccharomyces Genome Database phenotype annotations

Parent terms: is a resistance to chemicals: decreased

Genes whose perturbation gives this phenotype (1):
- PST2 (flavodoxin-like fold family protein): null, classical genetics, minimal media | lactic acid (0.3mM) PMID:38096056
